transcriptional start site selection at RNA polymerase II promoter
Aspergillus nidulans FGSC A4, Gene Ontology annotations

Any process involved in the selection of the specific location within the template strand of an RNA polymerase II promoter for hybridization of the cognate ribonucleotides and formation of first phosphodiester bond within the nascent transcript.

Identifier: GO:0001174
Parent terms: is a DNA-templated transcriptional start site selection; part of transcription initiation at RNA polymerase II promoter
Aspect: biological process
Evidence codes: IBA biological aspect of ancestor; IEA electronic annotation

Genes annotated directly (1):
- ANIA_04928 (transcription factor TFIIB): involved in, IBA; IEA
